Human alphaherpesvirus 3 DNA replication origin-binding helicase (gene: ORF51)
Homo sapiens, Enrichr library Virus-Host PPI P-HIPSTer 2020

Set type: human proteins that interact, or are predicted to interact, with a virus or viral protein
Resource: http://phipster.org/

Genes (37):
EIF4A2, VCP, ARRB2, DDX5, PTK2, YWHAZ, DYNLL2, MAGOH, GRB2, CHD2, SMARCA5, SRC, TDRD9, YWHAG, EIF4A3, EIF4G3, DDX1, DHX40, SMARCAD1, DYNLL1, YWHAQ, DDX6, EP300, DDX3X, VHL,
EIF4A1, ATM, DHX9, ITGA4, PTK2B, DNAL4, ELAVL1, ESR1, NUP214, PDCD4, DDX41, BRCA1
